PMC6050907 F4
Homo sapiens, Enrichr library PFOCR Pathways 2023

Study: PMC6050907
Set type: genes read from a pathway figure of a published paper
Resource: https://pfocr.wikipathways.org/

Genes (13):
- JUN (Jun proto-oncogene, AP-1 transcription factor subunit)
- GDNF (glial cell derived neurotrophic factor)
- EGF (epidermal growth factor)
- RHOA (ras homolog family member A)
- RAC1 (Rac family small GTPase 1)
- FRS2 (fibroblast growth factor receptor substrate 2)
- GAB1 (GRB2 associated binding protein 1)
- NGF (nerve growth factor)
- CRK (CRK proto-oncogene, adaptor protein)
- MTOR (mechanistic target of rapamycin kinase)
- PDGFRA (platelet derived growth factor receptor alpha)
- GRB2 (growth factor receptor bound protein 2)
- BDNF (brain derived neurotrophic factor)
